Organism: Homo sapiens
Source: Enrichr library Elsevier Pathway Collection
Set type: genes taking part in a curated pathway
Resource: http://www.transgene.ru/disease-pathways/

Genes (207):
ACE, ADAM17, ADIPOQ, ADM, ADM2, ADRB2, AGT, AGTR1, ALOX5, ANXA5, B2M, BCL6, BDKRB2, BMP2, BNIP2, BPI, C3, CA4, CARD9, CCL2, CCL3, CCL5, CCL7, CCN2, CCR1,
CCR2, CCR5, CD1A, CD1D, CD2, CD274, CD28, CD4, CD40, CD40LG, CD55, CD69, CD80, CD86, CIITA, CKM, CLU, CMA1, COL2A1, CR1, CR2, CRP, CSF1, CSF2, CSF3,
CTLA4, CXADR, CXCL10, CXCL2, CXCR3, CYBB, DMD, DNASE2, EDN1, EDNRA, EGFR, EIF2AK2, EPO, F2, F2R, F2RL1, F3, FAS, FASLG, FGF4, GH1, GHRL, GPER1, GPX1, GZMA,
HAMP, HAVCR2, HGF, HMGB1, HMGCR, HMOX1, HRH1, ICAM1, ICOS, ICOSLG, IDO1, IFIH1, IFNA1, IFNA2, IFNA6, IFNAR1, IFNB1, IFNG, IL10, IL12RB1, IL13, IL17A, IL17F, IL18, IL1B,
IL1R1, IL1R2, IL1RN, IL2, IL21R, IL22, IL33, IL4, IL6, INS, INSR, IRAK4, IRF1, IRF3, ITGB2, KMT2A, LAG3, LCN2, LEP, LGALS1, LGALS9, LMNA, MAPK1, MAPK14, MAPK3,
MB, MCL1, MIF, MIR155, MIR21, MMP2, MMP9, MOG, MRC1, MSR1, MYBPC3, MYD88, MYH13, MYH2, MYH6, MYH7, NAMPT, NCAM1, NFKB1, NLRP3, NOS1, NOS2, NOX4, NPPC, NR1I3,
NR3C2, PDCD1, PDCD1LG2, PITRM1, PLAU, PPARA, PPARG, PPIA, PRF1, PRG2, PROM1, PTGER4, PTGS2, PZP, RNASE3, RO60, RORC, RPS20, S100A8, SEMA4A, SERPINA3, SERPINC1, SERPINE1, SMAD9, SOCS1,
SOCS2, SPP1, SRC, SSB, STAT3, STAT4, TBX21, TGFB1, THBS1, THBS2, TICAM1, TIMP1, TLR1, TLR2, TLR3, TLR4, TLR6, TLR7, TLR9, TNC, TNF, TNFRSF18, TNFRSF1A, TNFRSF4, TNFRSF9,
TNFSF11, TNFSF9, TNNI3, TREX1, TRG, TXN, VEGFA

Set: Proteins Involved in Myocarditis
